microRNA set: TRAIL receptor activity (GO:0036463)
Species: Homo sapiens
Database: miEAA, GO Annotations indirect mature

microRNAs (108):
hsa-let-7a-5p, hsa-let-7b-5p, hsa-let-7c-5p, hsa-let-7d-5p, hsa-let-7e-5p, hsa-let-7g-5p, hsa-miR-106a-5p, hsa-miR-106b-5p, hsa-miR-1225-3p, hsa-miR-1233-5p, hsa-miR-125a-5p, hsa-miR-125b-5p, hsa-miR-1289, hsa-miR-130a-3p, hsa-miR-130b-3p, hsa-miR-141-3p, hsa-miR-17-5p, hsa-miR-19a-3p, hsa-miR-19b-3p, hsa-miR-200a-3p, hsa-miR-20a-5p, hsa-miR-20b-5p, hsa-miR-21-5p, hsa-miR-2392, hsa-miR-301a-3p,
hsa-miR-301b-3p, hsa-miR-302a-3p, hsa-miR-302a-5p, hsa-miR-302b-3p, hsa-miR-302c-3p, hsa-miR-302d-3p, hsa-miR-302e, hsa-miR-30a-5p, hsa-miR-30b-5p, hsa-miR-30c-1-3p, hsa-miR-30c-2-3p, hsa-miR-30c-5p, hsa-miR-30d-5p, hsa-miR-30e-5p, hsa-miR-3117-5p, hsa-miR-3149, hsa-miR-3161, hsa-miR-3201, hsa-miR-323a-3p, hsa-miR-331-3p, hsa-miR-340-5p, hsa-miR-34a-5p, hsa-miR-3605-5p, hsa-miR-3614-5p, hsa-miR-3620-3p,
hsa-miR-3666, hsa-miR-372-3p, hsa-miR-373-3p, hsa-miR-376c-3p, hsa-miR-3913-3p, hsa-miR-3929, hsa-miR-3976, hsa-miR-425-5p, hsa-miR-4295, hsa-miR-4305, hsa-miR-4319, hsa-miR-4422, hsa-miR-4478, hsa-miR-450b-3p, hsa-miR-454-3p, hsa-miR-4777-5p, hsa-miR-4786-5p, hsa-miR-4791, hsa-miR-4795-5p, hsa-miR-496, hsa-miR-5088-5p, hsa-miR-5089-5p, hsa-miR-512-3p, hsa-miR-517-5p, hsa-miR-518a-5p,
hsa-miR-519a-3p, hsa-miR-519b-3p, hsa-miR-519c-3p, hsa-miR-519d-3p, hsa-miR-520a-3p, hsa-miR-520b-3p, hsa-miR-520c-3p, hsa-miR-520d-3p, hsa-miR-520e-3p, hsa-miR-526b-3p, hsa-miR-527, hsa-miR-548c-3p, hsa-miR-5684, hsa-miR-570-3p, hsa-miR-607, hsa-miR-6500-3p, hsa-miR-651-5p, hsa-miR-6730-3p, hsa-miR-6730-5p, hsa-miR-6731-5p, hsa-miR-6758-5p, hsa-miR-6769a-3p, hsa-miR-6778-5p, hsa-miR-6788-5p, hsa-miR-6835-3p,
hsa-miR-6856-5p, hsa-miR-6878-5p, hsa-miR-769-3p, hsa-miR-8068, hsa-miR-8085, hsa-miR-92a-3p, hsa-miR-93-5p, hsa-miR-940
